Gene list: Abnormal Heart Shape MP:0000277
Species: Mus musculus
Database: Enrichr library MGI Mammalian Phenotype Level 4 2024
Set type: genes associated with a phenotype
Resource: http://www.informatics.jax.org/

Genes (23):
- Sptan1 (spectrin alpha, non-erythrocytic 1)
- Wt1 (WT1 transcription factor)
- Mideas (mitotic deacetylase associated SANT domain protein)
- Sh3pxd2b (SH3 and PX domains 2B)
- Nkx2-5 (NK2 homeobox 5)
- ZNF236
- Isl1 (ISL1 transcription factor, LIM/homeodomain)
- Bmp10 (bone morphogenetic protein 10)
- Rffl (ring finger and FYVE like domain containing protein)
- Slc4a1 (solute carrier family 4 (anion exchanger), member 1)
- Hexim1 (hexamethylene bis-acetamide inducible 1)
- Hey2 (hairy/enhancer-of-split related with YRPW motif 2)
- Etv6 (ets variant 6)
- Dnttip1 (deoxynucleotidyltransferase, terminal, interacting protein 1)
- Arhgef12 (Rho guanine nucleotide exchange factor 12)
- Xirp2 (xin actin-binding repeat containing 2)
- Rbm20 (RNA binding motif protein 20)
- Gja1 (gap junction protein, alpha 1)
- Spz1 (spermatogenic leucine zipper 1)
- Clcnka (chloride channel, voltage-sensitive Ka)
- Arg2 (arginase type II)
- Tcf21 (transcription factor 21)
- Zc3h11a (zinc finger CCCH type containing 11A)
